syndromic X-linked intellectual disability Claes-Jensen type
Xenopus tropicalis, Alliance of Genome Resources disease annotations

A syndromic X-linked intellectual disability characterized by severe intellectual deficit associated with variable clinical manifestations including spasticity, cryptorchidism, maxillary hypoplasia, alopecia areata, epilepsy, short stature, impaired speech and behavioral problems that has material basis in mutation in the KDM5C gene on chromosome Xp11.

Identifier: DOID:0060809
Synonyms: KDM5C-related condition; KDM5C-related disorder; MRXS16; MRXSCJ; MRXSJ; syndromic X-linked intellectual developmental disorder 16
Parent terms: is a syndromic X-linked intellectual disability; is a X-linked recessive disease
Evidence codes: IEA electronic annotation

Associated genes (3):
- kdm5b (lysine demethylase 5B): implicated via orthology, IEA based on Kdm5 (Dme)
- kdm5a (lysine demethylase 5A): implicated via orthology, IEA based on Kdm5 (Dme)
- kdm5c (lysine demethylase 5C): implicated via orthology, IEA based on KDM5C (Hsa), Kdm5 (Dme), Kdm5c (Mmu)
